# cholesterol homeostasis (GO:0042632)

Organism: Danio rerio
Source: FishEnrichr library GO Biological Process 2018
Set type: genes annotated to a Gene Ontology biological process

Genes (16):
apoa1a apoa1b apoa4a apoa4b apoea apoeb cyp39a1 cyp7a1 cyp7b1 ephx2 ldlra nr1h3 nr1h4 nr1h5 si:dkey-7f3 zgc:162608
